Disease: Auditory Processing Disorder, Central
Species: Homo sapiens
Database: DisGeNET, curated associations
UMLS: C0751257
Class: Disease or Syndrome

Associated genes (11):
- DPYD (dihydropyrimidine dehydrogenase): score 0.30; CTD; 1 papers
- ERF (ETS2 repressor factor): score 0.30; CTD; 1 papers
- GRIN2A (glutamate ionotropic receptor NMDA type subunit 2A): score 0.30; CTD; 1 papers
- KCNA2 (potassium voltage-gated channel subfamily A member 2): score 0.30; CTD; 1 papers
- PTEN (phosphatase and tensin homolog): score 0.30; CTD; 1 papers
- NRXN1 (neurexin 1): score 0.30; CTD; 1 papers
- SETBP1 (SET binding protein 1): score 0.30; CTD; 1 papers
- CNTNAP2 (contactin associated protein 2): score 0.30; CTD; 3 papers
- BCL11A (BCL11 transcription factor A): score 0.30; CTD; 1 papers
- SHANK3 (SH3 and multiple ankyrin repeat domains 3): score 0.30; CTD; 2 papers
- FOXP2 (forkhead box P2): score 0.30; CTD; 1 papers
